regulation of proteasomal ubiquitin-dependent protein catabolic process (GO:0032434)
Mus musculus, miEAA, GO Annotations indirect mature

microRNAs (32):
- mmu-miR-1195
- mmu-miR-1199-5p
- mmu-miR-129-5p
- mmu-miR-204-5p
- mmu-miR-211-5p
- mmu-miR-26a-5p
- mmu-miR-3060-3p
- mmu-miR-3089-5p
- mmu-miR-3097-3p
- mmu-miR-30e-5p
- mmu-miR-329-3p
- mmu-miR-343
- mmu-miR-362-3p
- mmu-miR-376c-3p
- mmu-miR-450b-5p
- mmu-miR-452-3p
- mmu-miR-466f-3p
- mmu-miR-466q
- mmu-miR-467f
- mmu-miR-5135
- mmu-miR-665-3p
- mmu-miR-669c-3p
- mmu-miR-669f-3p
- mmu-miR-682
- mmu-miR-692
- mmu-miR-694
- mmu-miR-706
- mmu-miR-717
- mmu-miR-758-3p
- mmu-miR-760-5p
- mmu-miR-7b-5p
- mmu-miR-9-5p
